# mRNA modification

Organism: Xenopus laevis
Source: Gene Ontology annotations
Aspect: biological process
Evidence codes: IEA electronic annotation

The covalent alteration of one or more nucleotides within an mRNA molecule to produce an mRNA molecule with a sequence that differs from that coded genetically.

Genes annotated directly: acts upstream of or within, IEA (4):
- cmtr1.L (cap methyltransferase 1 L homeolog)
- mettl14.L (methyltransferase 14, N6-adenosine-methyltransferase non-catalytic subunit L homeolog)
- wtap.L (WT1 associated protein L homeolog)
- wtap.S (WT1 associated protein S homeolog)

Identifier: GO:0016556
Parent terms: is a RNA modification; is a mRNA metabolic process
